substance abuse
Homo sapiens, Harmonizome dataset DISEASES Text-mining Gene-Disease Association Evidence Scores

A substance-related disorder that involves a maladaptive pattern of substance use leading to significant impairment in functioning. (Human Disease Ontology, DOID_302)

Set type: disease
Association: gene-disease associations from automated text-mining of biomedical literature
Measurement: association by text-mining

Genes (510):
TF, GGT1, DRD2, SLC6A4, CYP2E1, DRD4, ADH1B, GGT2P, ALDH2, CNR1, OPRM1, CLMP, GOT1, GOT2, CD4, ADH4, DRD3, CRH, POMC, GABRA2, MOBP, HTR3A, HTR1A, PDYN, BDNF,
IQUB, PLSCR5, INTS8, COMT, HTR1B, SLC18A2, PNOC, ALB, DRD1, CCK, SLC6A3, UROD, MAOA, CORT, AFP, SLC6A2, BCHE, CBARP, CAT, ANKK1, INS, MAOB, CARTPT, ALPG, ALPP,
ALPL, DRD5, TNF, CREB1, OTP, HCRT, DBH, NPS, NPY, ADH7, BPI, FOS, OPRL1, TLR4, TPH2, F2, CGA, GRM5, ADH1A, UBL3, FTL, FTH1, STARD3NL, HOMER2, CTRC,
CHRNB4, CRHR1, ACE, GABBR1, COCH, NCALD, ACAP3, SLC25A26, CHRNA5, PRSS30P, PRSS1, ALDH1B1, GLUD2, PTH, PRL, SOD2, CYP2B6, CHRNA4, GPX5, KCNJ6, GPX4, UCN3, APOBEC3H, NRCAM, CCKBR,
GPX1, PENK, ASTN1, CCKAR, GRM2, CTSB, GRIN2B, ATP6V0B, NPFF, CD79A, ARHGAP42, NOL3, NPY5R, ARHGAP10, HFE, ERAS, GALR3, FAAH, BSN, CHRNA10, GCC1, GRIA1, FGD1, EED, ADCYAP1R1,
SPINK1, MAMSTR, IGF1, ARHGEF19, GRIK1, GOLGB1, MAN1A1, CHRNA3, SCAP, TKT, GAL, SPX, MEGF6, KCNMA1, BGLAP, GPSM1, DMAP1, CNOT2, GRIK5, SOX3, OR10T2, PVALB, APOBEC3C, UCN, CHRNA7,
CAGE1, PRRC2A, MEMO1, CASP3, PER1, HESX1, SNX5, BAIAP3, GRM7, CRIP2, NR3C1, FOSB, LEP, APLF, FAM120B, IL6, ARRB1, GABRA1, BMAL2, SMTNL1, ADCY2, FBXO3, TH, KMT2A, ANKRD23,
GRIN2D, ST3GAL2, ADRA2C, PPFIA3, NTSR2, MICA, TFCP2, FDFT1, MB, TBK1, JMJD1C, MYDGF, GSTM2, TRDMT1, MMP8, CHRNA9, CAPS2, TRH, ANKRD54, FBXO32, TGFB1, HES2, SHBG, TAAR1, ALAD,
CHAT, APOB, TAC1, GSTA3, GSTA2, GSTA4, PDCD6IP, DISC1, CYP3A4, GSTA1, IFNL3, CRP, NRG1, RORB, IGSF6, SIX1, GRM3, GRIN2A, IFNA1, HEXB, TLN2, DECR1, APOL2, PTK2, MESD,
TXN2, WASF3, IL1B, CACNA2D1, SLC1A2, KCNAB2, HINT1, ABCA8, MASTL, GRIK3, HBA2, ST8SIA6, TP53, CRY2, MGP, MC3R, NGF, CYP2D7, STXBP5, GABRG2, GRK3, CYP2D6, GRIN3B, PNPLA3, IPO8,
AOX1, CSN1S1, SLC35B4, PARP9, CHRFAM7A, SH3RF1, ALDH3A2, CHRNA2, TRAPPC10, LPL, CSH1, RNMT, AHSA1, CCL2, NPSR1, SGCE, SIX2, FGGY, GLRX2, EGOT, RGS7, CHST14, GLDN, GABRA6, OCLN,
NRDC, REG1A, CRY1, TKFC, FRS2, TIPE2, LMO3, AVEN, CSH2, ITGAM, GABRB1, MAP9, GPT, HTR2C, ACP4, CHURC1, TDO2, VRK2, MAD2L2, ADAR, HTR1D, LIPE, HTR5A, KIR2DL4, DPYSL2,
GSR, PPARGC1B, NACC1, LAX1, UNC13B, GABRB3, UGT8, HEY2, ARPP21, ATP5F1A, APOA2, HOXA1, RGS4, ARVCF, CHRM2, SULT2A1, PRTN3, ADH6, MPIG6B, LAMB1, GPANK1, YJU2B, PLP1, ATM, CCR5,
UGT1A6, KCNJ12, NOX3, KIN, PMM2, MMP2, RASGRP3, ACOT7, MRPL49, HTN3, MME, TOX, CCL4L2, SLC4A7, UGT1A7, CEL, NAT2, GABRB2, PSMD9, CCL4L1, RNASE2, AVP, UNC13A, MID2, MAL2,
ALLC, WWC1, AASS, TRPA1, STX10, DNAH8, PER2, PPARA, APOE, FBL, PDLIM5, OTX2, PRKACA, IL10, GRIP1, GNB1, DEFB1, PDE6C, SRR, SH3BP5, FLNA, FADD, MAPK1IP1L, NR1I3, SERPINB6,
PTPRB, HTR2A, IRS4, FOXJ2, AKTIP, PPIG, SOX2, TPH1, TJP1, MTUS1, HOMER1, MAP6, KLHL21, SEMA3B, MAPK14, CAMK2B, NTS, IVD, SCP2, PSENEN, SPSB1, ADCY5, NKX2-2, PRDM16, OPRK1,
TFAP2C, CALM2, SYNE1, PRDX2, BTC, NME1-NME2, TPT1, CCR3, SCARB1, PDCL, PC, SLC4A11, NOCT, EGR2, GNE, NME2, THRSP, GAD1, KLHL17, PCDH8, IRF7, OXT, HDAC2, ITGB6, ETFA,
GRAP2, ATF3, PCYT1A, CYP2C9, DCXR, CYP26A1, NRGN, CREM, VKORC1, CYP2C19, MAGEC1, PITX3, CLDN11, RECK, ALCAM, TACR1, SLC17A5, SOCS3, SNCB, IGFBP1, EPHB4, CCL4, HGS, SARS1, EMP1,
PIN1, CYP2C8, CXCR2, MBP, FBXO17, TRPV1, PPBP, NDUFB11, BMAL1, CERT1, CFTR, ALDH1A1, NR1D1, ROBO4, HBA1, KLF11, STX1B, PRAC1, BHLHE22, TLR3, MTOR, MEF2C, TCF21, GRM1, MECP2,
POLR2A, AUTS2, FH, C3, CCL5, SAA4, FOXH1, MLXIPL, LPA, ST3GAL1, CMAS, GPT2, PLIN3, TTK, ACHE, PAM, UGP2, SOX10, DGAT2, CHRNB1, RPLP0, GRB2, HRAS, PPT1, RNPEP,
TARBP2, BIN2, SGTA, IGF2BP3, HAMP, CDH4, HP, CHRNB2, CPB1, TET1
